# PMC7029036-41598 2020 59469 MOESM2 ESM.xlsx-NR4A1 Vs GFP Adj Pval 0 05-Gene NR4A1

Organism: Homo sapiens
Source: Enrichr library Rummagene transcription factors
Set type: gene sets mined from supplementary tables of open-access papers
Resource: https://rummagene.com/

Genes (1200):
A2M, AAK1, ABCA1, ABCA2, ABCD1, ABHD17B, ABHD4, ABHD6, ACAD11, ACADVL, ACP3, ADAMTS10, ADAMTS14, ADAMTS5, ADAMTS8, ADARB1, ADCY6, ADD3, ADGRA2, ADGRA3, ADGRF1, ADGRL1, ADNP, ADORA2A, ADRB1,
ADRB2, ADSS1, AFF3, AGFG1, AGMAT, AGRN, AGTRAP, AHNAK, AKAP13, AKAP17A, AKAP17BP, AKAP7, AKNA, AKTIP, ALDH1A3, ALG2, ALKBH6, ALOX5AP, AMACR, AMER1, AMPD2, AMZ2, ANAPC16, ANK2, ANKHD1,
ANKHD1-EIF4EBP3, ANKLE1, ANKMY2, ANKRD11, ANKRD13B, ANKRD27, ANKRD44, ANKRD52, ANKRD9, ANP32B, ANXA11, ANXA8, ANXA8L1, AP2M1, APAF1, APBB1IP, APH1B, APOBEC3B, APOBEC3D, APOBEC3F, APOBEC3G, APOBEC3H, APOBR, AQP3, AR,
ARFGAP3, ARGLU1, ARHGAP1, ARHGAP17, ARHGAP23, ARHGAP25, ARHGAP31, ARHGAP44, ARHGEF3, ARHGEF6, ARL6IP6, ARMC2, ARMCX3, ARRB1, ARRDC3, ARTN, ASAP2, ASIC1, ASPHD2, ASPNAT, ATG4A, ATIC, ATL1, ATOSB, ATP10A,
ATP10D, ATP11A, ATP1B1, ATP2B2, ATP2B4, ATP5MG, ATP5MGL, ATP6V1B2, ATP6V1C2, ATP6V1E1, ATXN2, ATXN2L, AXL, B3GALT4, B3GNT2, B3GNT8, BAHCC1, BAIAP2, BATF3, BAZ1B, BCL11A, BCL2, BCL9L, BCR, BEGAIN,
BET1, BEX1, BEX2, BIK, BLZF1, BMP8A, BMP8B, BNIP3L, BORCS7, BPGM, BRD3, BTG1, BTN2A1, BTN2A2, BTN2A3P, CA2, CA5B, CACNB1, CACNB3, CADM1, CALCOCO2, CALU, CAMK1, CAMKK1, CAMKK2,
CAP1, CARD10, CARD9, CASP2, CASP3, CASP7, CASP9, CBFA2T3, CBX6, CCDC163, CCDC186, CCDC34, CCDC85C, CCDC86, CCDC90B, CCL24, CCN2, CCNA1, CCND2, CCNDBP1, CCNH, CCNI, CCNK, CCPG1, CCR2,
CCRL2, CD1D, CD209, CD226, CD300A, CD38, CD44, CD68, CD83, CD86, CDC14B, CDC14C, CDC25C, CDC42EP1, CDC42EP3, CDC42EP4, CDC6, CDHR1, CDK14, CDK17, CDK2AP2, CDK5R1, CDKL1, CDKL4, CDS2,
CEACAM21, CEBPD, CENPA, CENPI, CEP41, CEP68, CEP70, CEP85L, CFH, CHI3L1, CHPF, CHRFAM7A, CHRNA6, CHRNA7, CHST12, CHST13, CHST2, CHSY1, CIC, CIITA, CISH, CLCF1, CLDND1, CLEC2D, CMIP,
CMTM7, CNPY4, COG3, COL27A1, COL8A2, COLGALT1, COMMD8, COQ10B, COQ8A, COX20, CPNE3, CPOX, CPVL, CRLF2, CRPPA, CRTC1, CSF1R, CSPG4, CTDNEP1, CTNNA1, CTSL, CTSV, CXCR3, CXCR4, CYB561,
CYP46A1, CYRIA, DBN1, DBNDD1, DCAF4, DCAF4L1, DCAF4L2, DDN, DEGS2, DERL2, DGAT2, DHRS11, DHRS3, DHX33, DIAPH1, DIRAS1, DKK2, DLD, DLGAP5, DLX3, DLX5, DNAJB2, DNAJB4, DNAJB5, DNAJB9,
DNAJC3, DNM1, DOCK4, DOCK6, DOK3, DPYSL3, DSC2, DTNBP1, DTX4, DUSP19, DUSP22, DUSP7, DUSP8, E2F5, EDEM2, EEF1AKMT4, EEF2K, EEF2KMT, EEFSEC, EEIG1, EEPD1, EFNA5, EGR1, EIF2AK3, EIF5B,
ELK4, ELL2, ELOVL3, EMC3, EMILIN1, ENG, ENO3, ENTPD7, ENTREP3, EPB41L4B, EPHA1, EPHB2, EPHB3, EPHB4, ERBB4, ERLEC1, ERLIN1, ERMAP, ERN1, ERO1B, ERP27, ERRFI1, ETFDH, ETS1, ETV4,
EXO1, F3, FADS3, FAM110B, FAM114A1, FAM156A, FAM156B, FAM20C, FAM216A, FAM234B, FAM43A, FAM53B, FAM86B1, FAM86B2, FANK1, FAT1, FBRSL1, FBXL13, FBXL3, FBXL4, FBXO41, FCER2, FCGBP, FCGR2A, FCGR2B,
FCGR2C, FCHO1, FDX1, FGD6, FGL2, FGR, FHL1, FICD, FIG4, FJX1, FKBP11, FKBP14, FKBP2, FLNC, FLRT1, FMNL1, FNBP1L, FOS, FOSL2, FOXF2, FOXO1, FOXO4, FOXP4, FOXRED2, FRK,
FRMD3, FRMD4A, FSIP2, FUCA1, FUNDC1, FURIN, FUT4, FYB1, FYN, FYTTD1, FZD1, FZD7, GABARAPL1, GABARAPL3, GABBR1, GABRA4, GALM, GALNT18, GALNT4, GAREM1, GAS7, GATA2, GATAD2B, GBE1, GBP1,
GBP2, GBP3, GBP5, GCNT1, GEMIN5, GFM2, GFPT1, GGT5, GIMAP6, GLI2, GLT8D1, GMFG, GMPPA, GMPPB, GNA15, GNG2, GNG4, GNRH1, GOLGA5, GOLIM4, GOLPH3L, GOLT1B, GORASP2, GPA33, GPAT3,
GPR146, GPR183, GPR65, GRAMD4, GRK3, GSAP, GSE1, GSN, GSTO1, GUCY1A2, H6PD, HAS3, HAVCR2, HBP1, HCFC1, HCK, HDAC6, HDAC9, HEATR5A, HEBP1, HERPUD1, HES1, HFE, HGF, HIP1,
HIP1R, HIPK2, HIVEP2, HIVEP3, HK2, HLA-DOB, HMGA2, HNRNPD, HNRNPLL, HNRNPUL2, HOMER2, HOMER3, HOXA10, HOXC4, HP, HPDL, HPR, HPSE, HRH2, HS6ST1, HSD11B1, HSD17B4, HSH2D, HSPA13, HTR7,
HTRA1, HTRA3, HUNK, HYOU1, IAH1, IBTK, ICAM2, ICAM5, ICOSLG, IDH1, IDNK, IFIT1, IFIT1B, IFRD1, IFTAP, IGF2BP1, IGF2BP2, IGFLR1, IGSF10, IKBIP, IKZF3, IKZF4, IL10RA, IL12RB1, IL15RA,
IL18R1, IL21R, IL2RB, IL4I1, IL4R, IL6R, IL7R, ILK, IMPA2, INF2, INPP4A, INPP5D, IPO13, IQSEC1, IQSEC3, IRF2, IRF4, IRF5, IRS2, ISM1, ISY1, ISY1-RAB43, ITCH, ITFG1, ITGAE,
ITGAV, ITPR3, ITPRIPL1, JADE2, JAG1, JCAD, JPH2, JUNB, JUND, JUP, KAZALD1, KAZN, KCNA3, KCNAB2, KCNE1, KCNF1, KCNG1, KCNJ14, KCNN2, KCTD13, KCTD7, KDM6B, KIAA0513, KIF13B, KIF17,
KIF20A, KIF21B, KIF26B, KIT, KITLG, KLC4, KLF10, KLF11, KLF15, KLF16, KLF2, KLHL5, KMT2D, KPTN, KSR1, KTN1, LAIR1, LAIR2, LAMB3, LARP1, LARP4, LBH, LCAT, LCP2, LDHD,
LGALS3, LHFPL2, LIMS1, LLGL2, LMAN1, LMBR1L, LMBRD1, LPAR1, LPAR6, LPCAT1, LPO, LPXN, LRP5, LRRK1, LYSMD1, LYSMD3, LYZ, LZTS1, MAGED2, MAN1C1, MANF, MANSC1, MAP2K5, MAP7, MARCKS,
MAST1, MAT2A, MBTPS2, MCEE, MDC1, MEF2C, MEF2D, MEGF9, MEIOC, MFSD2A, MGLL, MGST2, MICAL2, MIEF2, MIPOL1, MIS12, MLKL, MLXIP, MNT, MOCS2, MOSPD1, MPC2, MPEG1, MPP1, MPV17L,
MROH7, MRTFA, MRTFB, MSC, MSMO1, MSRB2, MSRB3, MT-ND5, MTERF4, MTSS2, MTUS1, MUC1, MYADM, MYBL1, MYBPH, MYCL, MYCLP1, MYDGF, MYO18A, MYO1B, MYO1E, MYO7A, MYOF, MYORG, MYPOP,
N4BP2L1, NACC2, NAF1, NATD1, NBEAL2, NCOA6, NCOR2, NDFIP2, NEUROG3, NFATC2, NFIC, NFIX, NHSL1, NHSL2, NINJ2, NIPSNAP1, NIT1, NKD2, NOD2, NOG, NOL4L, NOTCH1, NPDC1, NPTXR, NQO1,
NQO2, NR1D1, NR1D2, NR2C1, NR4A1, NRBF2, NRP1, NRROS, NT5DC3, NTRK1, NTSR1, NXPE3, OARD1, OAS1, OAS2, ODF2L, ONECUT2, OR4F17, OR4F4, OR4F5, OSGIN1, OSM, OSR2, OSTC, OSTF1,
P2RX7, P2RY2, PABPC1, PABPC3, PACS1, PACSIN3, PAK3, PAPSS2, PATL1, PAX6, PCBP2, PCDH9, PCED1B, PCLO, PCMTD1, PCTP, PDCD4, PDE3A, PDE4A, PDE4D, PDE7A, PDE8A, PDIA4, PDIA6, PDLIM5,
PDP1, PDP2, PDZD7, PECAM1, PECR, PELI3, PER1, PFKM, PGM3, PHACTR2, PHACTR3, PHLDA1, PHLDB1, PIEZO1, PIK3AP1, PIK3C2A, PIK3CB, PIK3R6, PIM2, PIP4P2, PITPNB, PKD1, PKD2, PKNOX2, PLAGL2,
PLAU, PLBD2, PLD2, PLD6, PLEK, PLPP5, PLPPR2, PLTP, PLXNA1, PLXNB1, PML, PNPLA8, PNRC2, POC1B-GALNT4, PODXL, POLD4, POLR1B, POLR1G, POLR2A, POLR2J, POLR2J2, POLR2J3, POLR3GL, POLR3H, POM121,
POM121B, POM121C, PON2, POU2F2, PPAN, PPAN-P2RY11, PPARGC1B, PPDPF, PPFIA4, PPM1E, PPM1K, PPP1R12B, PPP1R14C, PPP2R2A, PPRC1, PRAM1, PRDM1, PRDM15, PRG2, PRKAB2, PRKACA, PRKCE, PRKD2, PRL, PROSER3,
PROX1, PRPF19, PRR14, PRR5L, PRRC2A, PRRT3, PRRT4, PRSS12, PSD3, PSMC2, PSTPIP2, PTAFR, PTGES3L, PTGIR, PTGS1, PTK2B, PTPN14, PTPN22, PTPN3, PTPN9, PTPRC, PTPRE, PTPRF, PTX3, PUM2,
PUS1, R3HCC1, R3HDM1, R3HDM2, RAB11FIP3, RAB27A, RAB31, RAB33A, RAB3D, RAB4A, RAB7B, RAB8B, RAPGEF2, RARA, RARG, RASA1, RASA4, RASA4B, RASD1, RASGRP2, RASL11B, RASSF4, RAVER1, RCAN1, RCAN3,
RCHY1, RCOR2, RECK, REPIN1, REXO1, RFFL, RFX7, RFX8, RHBDF2, RHOBTB1, RHOC, RHOF, RHOQ, RIC1, RIN1, RIN3, RINT1, RIPK1, RIPK3, RIPOR1, RIPOR2, RIT1, RNF141, RNF144A, RNF145,
RNF170, RNF187, RNF24, RNF44, RNF5, RNFT2, ROBO3, ROS1, RPS27L, RPS6KA2, RPS6KA5, RRAGD, RRS1, RSPH3, RTN4, RTN4R, RUBCN, RUNX3, RWDD2A, RXRA, S100A11, S1PR3, S1PR5, SAMD10, SAMD11,
SAMD8, SAMSN1, SAMTOR, SAR1A, SAT1, SCAF4, SCAMP4, SCHIP1, SCPEP1, SDC4, SDF2L1, SEC11C, SEC23A, SEC61G, SEL1L3, SELENON, SELENOS, SELENOW, SELPLG, SEM1, SEMA3G, SEMA4A, SEMA6A, SEMA7A, SEMG1,
SEMG2, SEPSECS, SERINC5, SERPINB1, SERPINB9, SERPINI1, SERTAD2, SESN3, SESTD1, SETD1A, SF3A2, SFXN3, SGTB, SH2D3C, SH2D4A, SH3BP5, SH3PXD2A, SHANK1, SHISA2, SHISA7, SHISAL1, SIMC1, SIPA1L1, SIX4, SKI,
SLA, SLC10A7, SLC12A3, SLC12A4, SLC16A10, SLC16A9, SLC17A5, SLC19A1, SLC1A3, SLC22A23, SLC25A19, SLC26A6, SLC27A3, SLC29A1, SLC29A2, SLC2A1, SLC2A14, SLC2A3, SLC33A1, SLC35B1, SLC35B4, SLC35E3, SLC36A1, SLC39A1, SLC39A7,
SLC41A2, SLC44A1, SLC50A1, SLC68A1, SLC7A1, SLC7A11, SLC7A5, SLC8A1, SLCO3A1, SLCO4A1, SLFN11, SLFN13, SLITRK5, SLX1A, SLX1B, SMCO4, SMG7, SMIM12, SMIM24, SMIM3, SMOX, SMPD3, SMPDL3A, SNAP29, SNRNP35,
SNRPD1, SNURF, SOBP, SOCS1, SOCS6, SOX12, SOX18, SP2, SPAG5, SPCS3, SPEN, SPI1, SPNS2, SPON2, SPTBN2, SPTSSA, SQLE, SRM, SRP19, SSR2, ST18, ST3GAL4, STARD4, STAT3, STAT4,
STAT5A, STC2, STK39, STON1, STON1-GTF2A1L, STX11, STX5, SUCNR1, SULT1B1, SVBP, SYNPO2, SYT2, TAB1, TAF15, TAF4B, TANC2, TASL, TATDN2, TBC1D10A, TBC1D13, TBXA2R, TCEAL8, TCF23, TCP11L1, TEF,
TENT5A, TERF2, TERT, TET3, TFAP2A, TGFA, TGFB2, TGFBI, TGM5, THRA, THSD7A, TIAM1, TICAM1, TIFAB, TLE1, TLE3, TLE4, TLN2, TMC6, TMED7, TMED7-TICAM2, TMEM107, TMEM120B, TMEM121B, TMEM135,
TMEM156, TMEM201, TMEM263, TMEM266, TMEM267, TMEM39A, TMEM53, TMEM71, TMEM86B, TMEM9, TMSB4X, TNFRSF10A, TNFRSF10B, TNFRSF10C, TNFRSF10D, TNFRSF11A, TNFRSF13C, TNFRSF19, TNFSF10, TNFSF14, TNIP1, TNPO2, TNRC18, TNS1, TOP1,
TP53I11, TPCN1, TPM3, TPP1, TPST1, TRANK1, TREM2, TREML1, TRERF1, TRIB1, TRIM14, TRIM36, TRIM69, TRIM9, TRMT1L, TRPM2, TRPM4, TRPS1, TSPAN32, TSPOAP1, TSPYL2, TTL, TTLL1, TTYH2, TUBA8,
TWNK, TXNDC11, TYMP, UBE2F, UBE2Q2, UBE2T, UBL3, UFL1, ULBP1, ULBP2, ULBP3, ULK1, UNC119, UNC5B, UNCX, UPB1, UPK3BL1, USB1, USP14, USP18, USP31, USP36, USP41P, UTP4, UTRN,
VAPA, VAV3, VCAN, VDR, VIT, WAPL, WDR4, WDR45, WIZ, WNT10B, WNT7B, WT1, WWC1, XAF1, XPO5, XYLT1, YIPF5, YPEL2, YPEL5, ZBED3, ZBTB22, ZBTB38, ZBTB44, ZBTB7A, ZC3H3,
ZC3H6, ZDHHC13, ZDHHC14, ZDHHC18, ZDHHC2, ZDHHC23, ZER1, ZFHX3, ZNF160, ZNF219, ZNF276, ZNF296, ZNF347, ZNF385A, ZNF395, ZNF449, ZNF507, ZNF512B, ZNF618, ZNF665, ZNF672, ZNF804A, ZNF821, ZNF865, ZYX

Study: PMC7029036
